ZNF180 (zinc finger protein 180)
Homo sapiens, TransmiR v3, ChIP-seq

Level 1: binding at a predicted promoter (4):
- hsa-mir-12136
- hsa-mir-4793
- hsa-mir-1303
- hsa-mir-7-3

Level 2: binding at a promoter supported by high-throughput data (3):
hsa-mir-1914 hsa-mir-4485 hsa-mir-647
